Organism: Schizosaccharomyces pombe
Source: Gene Ontology annotations
Aspect: biological process
Evidence codes: ISO sequence orthology

Genes annotated directly (1):
- cdd1: involved in, ISO

GO term: cytidine catabolic process
The chemical reactions and pathways resulting in the breakdown of cytidine, cytosine riboside, a widely distributed nucleoside.
Identifier: GO:0006216
Synonyms: cytidine breakdown; cytidine catabolism; cytidine degradation
Parent terms: is a cytidine metabolic process; is a pyrimidine ribonucleoside catabolic process
